TGF-beta-activated kinase 1 (MAP3K7)
Therapeutic Target Database, literature-reported target

Gene: MAP3K7
Synonyms: Transforming growth factor-beta-activated kinase 1; TAK1; Mitogen-activated protein kinase kinase kinase 7
Class: Kinase
EC number: EC 2.7.11.25
Function: Plays an important role in the cascades of cellular responses evoked by changes in the environment. Mediates signal transduction of TRAF6, various cytokines including interleukin-1 (IL-1), transforming growth factor-beta (TGFB), TGFB-related factors like BMP2 and BMP4, toll-like receptors (TLR), tumor necrosis factor receptor CD40 and B-cell receptor (BCR). Ceramides are also able to activate MAP3K7/TAK1. Once activated, acts as an upstream activator of the MKK/JNK signal transduction cascade and the p38 MAPK signal transduction cascade through the phosphorylation and activation of several MAP kinase kinases like MAP2K1/MEK1, MAP2K3/MKK3, MAP2K6/MKK6 and MAP2K7/MKK7. These MAP2Ks in turn activate p38 MAPKs, c-jun N-terminal kinases (JNKs) and I-kappa-B kinase complex (IKK). Both p38 MAPK and JNK pathways control the transcription factors activator protein-1 (AP-1), while nuclear factor-kappa B is activated by IKK. MAP3K7 activates also IKBKB and MAPK8/JNK1 in response to TRAF6 signaling and mediates BMP2-induced apoptosis. In osmotic stress signaling, plays a major role in the activation of MAPK8/JNK1, but not that of NF-kappa-B. Promotes TRIM5 capsid-specific restriction activity. Serine/threonine kinase which acts as an essential component of the MAP kinase signal transduction pathway.

Drugs by highest clinical status
Investigative: AZ-TAK1 (inhibitor); PMID23099093C17d (inhibitor); NG-25 (inhibitor)
